Organism: Homo sapiens
Source: Human Phenotype Ontology gene annotations

Genes with this phenotype in their diseases (17):
- AK2 (adenylate kinase 2): reticular dysgenesis (OMIM:267500, 1/1)
- CD3G (CD3 gamma subunit of T-cell receptor complex): combined immunodeficiency due to CD3gamma deficiency (OMIM:615607)
- COPG1 (coat protein complex I subunit gamma 1): immunodeficiency 128 (OMIM:620983, 3/5)
- DCLRE1C (DNA cross-link repair 1C): Omenn syndrome (OMIM:603554, 1/1)
- EXTL3 (exostosin like glycosyltransferase 3): Skeletal dysplasia-T-cell immunodeficiency-developmental delay syndrome (ORPHA:508533, occasional)
- IKBKB (inhibitor of nuclear factor kappa B kinase subunit beta): immunodeficiency 15a (OMIM:618204, 2/2)
- IL2RG (interleukin 2 receptor subunit gamma): combined T cell and B cell immunodeficiency (OMIM:312863)
- IL7R (interleukin 7 receptor): T-B+NK+ severe combined immunodeficiency due to IL-7Ralpha deficiency (ORPHA:169154, frequent)
- ITPR3 (inositol 1,4,5-trisphosphate receptor type 3): immunodeficiency 133 (OMIM:621254, 8/9)
- NHEJ1 (non-homologous end joining factor 1): Cernunnos-XLF deficiency (OMIM:611291, 1/1)
- NSMCE3 (NSE3 component of SMC5/6 complex): lung disease, immunodeficiency, and chromosome breakage syndrome; (OMIM:617241, 3/3)
- PIK3CG (phosphatidylinositol-4,5-bisphosphate 3-kinase catalytic subunit gamma): immunodeficiency 97 with autoinflammation (OMIM:619802, 1/1)
- RAG1 (recombination activating 1): Omenn syndrome (OMIM:603554, 1/1)
- RAG2 (recombination activating 2): Omenn syndrome (OMIM:603554, 1/1)
- WAS (WASP actin nucleation promoting factor): Wiskott-Aldrich syndrome (OMIM:301000, 38/63)
- WIPF1 (WAS/WASL interacting protein family member 1): Wiskott-Aldrich syndrome 2 (OMIM:614493, 1/1)
- ZAP70 (zeta chain of T cell receptor associated protein kinase 70): Combined immunodeficiency due to ZAP70 deficiency (ORPHA:911, frequent)

Further genes annotated to more specific terms (1):
CD8A

Phenotype: Decreased total CD8+ T cell proportion
Abnormal decrease of cytotoxic CD3+CD8+ T cells, measured as percentage of total CD3+ T cells in the blood, compared to a reference range for a given sex and age-group. These are usually measured within the TCR alpha/beta positive population.
Identifier: HP:0005415
Synonyms: Decreased proportion of CD8+ T cells; Decreased proportion of CD8-positive T cells; Decreased proportion of CD8-positive, alpha-beta T cells
Parent terms: is a Decreased total CD8+ T cell number
Child terms with annotated genes: Absence of CD8+ T cells (2)
